microtubule associated complex
Candida tropicalis MYA-3404, Gene Ontology annotations

Any multimeric complex connected to a microtubule.

Identifier: GO:0005875
Parent terms: is a protein-containing complex; part of microtubule cytoskeleton
Child terms with annotated genes: dynactin complex (1); kinesin complex (1); dynein complex (1)
Aspect: cellular component
Evidence codes: IEA electronic annotation

Genes annotated directly: part of, IEA (7):
- CTRG_03126 (uncharacterized protein)
- CTRG_04604 (uncharacterized protein)
- KAR3 (Kar3p)
- KIP1 (Kip1p)
- KIP2 (Kip2p)
- KIP3 (tubulin-dependent ATPase)
- KIP4 (Kip4p)

Further genes annotated to more specific terms (2):
CTRG_02518, CTRG_06087
